Ganglioglioma
Homo sapiens, Harmonizome dataset DisGeNET Gene-Disease Associations

Link: https://www.disgenet.org/browser/0/1/0/C0206716
Set type: disease
Association: gene-disease associations curated from genetic association studies
Measurement: genetic association by data aggregation from genome-wide association and other genetic association studies

Genes (84):
- AR (androgen receptor)
- EPHB1 (EPH receptor B1)
- FGFR3 (fibroblast growth factor receptor 3)
- MGMT (O-6-methylguanine-DNA methyltransferase)
- PIK3CG (phosphatidylinositol-4,5-bisphosphate 3-kinase catalytic subunit gamma)
- BECN1 (beclin 1)
- GRIN2A (glutamate ionotropic receptor NMDA type subunit 2A)
- CCNA2 (cyclin A2)
- NSD1 (nuclear receptor binding SET domain protein 1)
- CDK5R1 (cyclin dependent kinase 5 regulatory subunit 1)
- IL23A (interleukin 23 subunit alpha)
- DIAPH2 (diaphanous related formin 2)
- PDIK1L (PDLIM1 interacting kinase 1 like)
- PAX3 (paired box 3)
- CD34 (CD34 molecule)
- GRIN1 (glutamate ionotropic receptor NMDA type subunit 1)
- IDH1 (isocitrate dehydrogenase (NADP(+)) 1)
- SLC1A1 (solute carrier family 1 member 1)
- GRM5 (glutamate metabotropic receptor 5)
- STK11 (serine/threonine kinase 11)
- CDKN2D (cyclin dependent kinase inhibitor 2D)
- ALK (ALK receptor tyrosine kinase)
- SLC6A2 (solute carrier family 6 member 2)
- PINK1 (PTEN induced kinase 1)
- SGSM3 (small G protein signaling modulator 3)
- PPP1R2C (PPP1R2 family member C)
- BRAF (B-Raf proto-oncogene, serine/threonine kinase)
- ELK3 (ETS transcription factor ELK3)
- IL12A (interleukin 12A)
- EWSR1 (EWS RNA binding protein 1)
- QKI (QKI, KH domain containing RNA binding)
- GLS2 (glutaminase 2)
- TSC2 (TSC complex subunit 2)
- NBN (nibrin)
- MVP (major vault protein)
- MNAT1 (MNAT1 component of CDK activating kinase)
- GFAP (glial fibrillary acidic protein)
- CDK4 (cyclin dependent kinase 4)
- CDCA5 (cell division cycle associated 5)
- CDK5 (cyclin dependent kinase 5)
- ANXA1 (annexin A1)
- CDK1 (cyclin dependent kinase 1)
- TP53 (tumor protein p53)
- SMARCB1 (SWI/SNF related BAF chromatin remodeling complex subunit B1)
- TLE4 (TLE family member 4, transcriptional corepressor)
- SYP (synaptophysin)
- KIAA1549 (KIAA1549)
- REG1A (regenerating family member 1 alpha)
- F9 (coagulation factor IX)
- EPHB2 (EPH receptor B2)
- PIK3CA (phosphatidylinositol-4,5-bisphosphate 3-kinase catalytic subunit alpha)
- LOC105375355
- AFP (alpha fetoprotein)
- IDH2 (isocitrate dehydrogenase (NADP(+)) 2)
- S100B (S100 calcium binding protein B)
- FCN2 (ficolin 2)
- CCNB1 (cyclin B1)
- MAPK1 (mitogen-activated protein kinase 1)
- EHMT1 (euchromatic histone lysine methyltransferase 1)
- DAB1 (DAB adaptor protein 1)
- EGFR (epidermal growth factor receptor)
- MTOR (mechanistic target of rapamycin kinase)
- HGF (hepatocyte growth factor)
- GLI2 (GLI family zinc finger 2)
- NF1 (neurofibromin 1)
- PIK3CB (phosphatidylinositol-4,5-bisphosphate 3-kinase catalytic subunit beta)
- NTRK2 (neurotrophic receptor tyrosine kinase 2)
- GCHFR (GTP cyclohydrolase I feedback regulator)
- CDKN2A (cyclin dependent kinase inhibitor 2A)
- S100A1 (S100 calcium binding protein A1)
- DMBT1 (deleted in malignant brain tumors 1)
- PNOC (prepronociceptin)
- PTEN (phosphatase and tensin homolog)
- TNR (tenascin R)
- LIF (LIF interleukin 6 family cytokine)
- MYBL1 (MYB proto-oncogene like 1)
- PATZ1 (POZ/BTB and AT hook containing zinc finger 1)
- PIK3CD (phosphatidylinositol-4,5-bisphosphate 3-kinase catalytic subunit delta)
- FGFR1 (fibroblast growth factor receptor 1)
- EIF4EBP1 (eukaryotic translation initiation factor 4E binding protein 1)
- TSC1 (TSC complex subunit 1)
- RELN (reelin)
- AGER (advanced glycosylation end-product specific receptor)
- DCX (doublecortin)
